Organism: Canis lupus familiaris
Source: Gene Ontology annotations
Aspect: cellular component
Evidence codes: IEA electronic annotation

Genes annotated directly (3):
- CLCN2 (chloride voltage-gated channel 2): located in, IEA
- HEPACAM (hepatic and glial cell adhesion molecule): located in, IEA
- GFAP (glial fibrillary acidic protein): located in, IEA

GO term: astrocyte end-foot
Terminal process of astrocyte abutting non-neuronal surfaces in the brain.
Identifier: GO:0097450
Synonyms: astrocyte endfoot
Parent terms: is a astrocyte projection
